Cell type: Pancreatic progenitor cell, Embryo
Species: Homo sapiens
Database: CellMarker 2.0
Papers: The expression of the class 1 glucose transporter isoforms in human embryonic stem cells, and the potential use of GLUT2 as a marker for pancreatic progenitor enrichment. Stem cells and development 2012 (PMID 22221271)
Tissue: Embryo
Condition: normal

Marker genes (1):
- SLC2A2 (solute carrier family 2 member 2): reported as GLUT2; experiment (PMID 22221271)
